acid sphingomyelin phosphodiesterase activity
Drosophila melanogaster, Gene Ontology annotations

Catalysis of the reaction: H2O + sphingomyelin = ceramide + choline phosphate + H+ in an acidic environment.

Identifier: GO:0061750
Synonyms: acid sphingomyelinase
Parent terms: is a sphingomyelin phosphodiesterase activity
Aspect: molecular function
Evidence codes: IBA biological aspect of ancestor

Genes annotated directly (3):
- CG15533 (uncharacterized protein): enables, IBA
- CG3376 (uncharacterized protein): enables, IBA
- CG15534 (uncharacterized protein): enables, IBA
